spindle assembly involved in female meiosis I
Xenopus tropicalis, Gene Ontology annotations

The aggregation, arrangement and bonding together of a set of components to form the spindle during meiosis I of a meiotic cell cycle in females. An example of this is found in Drosophila melanogaster.

Identifier: GO:0007057
Parent terms: is a spindle assembly involved in female meiosis; part of female meiosis I
Aspect: biological process
Evidence codes: IEA electronic annotation

Genes annotated directly (1):
- ndc80 (NDC80 kinetochore complex component): acts upstream of or within, IEA
